Organism: Homo sapiens
Source: Enrichr library Rare Diseases AutoRIF ARCHS4 Predictions
Set type: genes associated with a disease
Resource: https://amp.pharm.mssm.edu/geneshot/

Genes (200):
ABCD1, ABHD12, ABR, ACP2, ACP5, ACSL1, ADAP2, AGAP3, AGPAT3, AMDHD2, ANAPC2, ANXA11, AP1B1, AP5B1, AP5Z1, APOE, ARAP1, ARHGEF10L, ARHGEF11, ARHGEF2, ARL8A, ARRB2, ATP6AP1, ATP6V0C, ATP6V1B2,
ATXN7L3, C1QA, C1QC, C5AR1, CAMTA2, CAPG, CCR1, CCR5, CD14, CD163, CD4, CD68, CEBPB, CHMP4B, CHST15, CLCN7, CLPTM1, CREG1, CSF1R, CTSA, CTSB, CTSD, CTSS, CTSZ, CYBB,
CYP27A1, DENND4B, DGKZ, DNM2, DPP7, EFHD2, EHBP1L1, EMILIN2, FCGRT, FKBP15, FOXO4, FPR3, FTL, FUCA1, FURIN, GAA, GAK, GAS7, GM2A, GNAI2, GNB2, GNS, GRAMD4, GRINA, GRN,
HCK, HEXB, HK3, HMOX1, HS1BP3, HTT, IFI30, IFNGR2, IGF2R, IL17RA, INF2, IQSEC1, ITGAM, ITGAX, ITPK1, KCNAB2, KIAA0930, LAMP1, LGMN, LHFPL2, LILRB4, MAN2B1, MAP3K11, MAP3K3, MGAT1,
MGRN1, MINK1, MVP, MYO9B, NADK, NAGLU, NCF2, NEURL4, NINJ1, NPL, NUCB1, OGFR, OGFRL1, OSCAR, PACSIN2, PDXK, PHRF1, PI4K2A, PIK3R5, PILRA, PKD2L1, PLA2G7, PLD3, PLEKHM2, PLEKHO2,
PLXNC1, PNPLA6, PPM1M, PPP1R12C, PPP1R9B, PPP3R1, PPP6R2, PRKCD, PSAP, PTPRJ, RAB20, RAB35, RAB5C, RALGDS, RAPGEF1, RP11-295K3.1, RPS6KA1, RXRA, SBF1, SBNO2, SDF4, SH3BP5L, SIGLEC1, SIGLEC9, SIRPA,
SLC15A3, SLC36A1, SLC38A10, SLC43A2, SLC49A3, SLC66A2, SLC6A6, SLC8B1, SLCO2B1, SMG5, SORL1, SPI1, STAB1, STAT6, STK40, SUN2, TAOK2, TBC1D9B, TCIRG1, TEP1, TFE3, TGOLN2, TLN1, TLR2, TLR4,
TLR8, TMBIM1, TMEM127, TMEM259, TNFRSF14, TNFRSF1B, TOLLIP, TOM1, TPCN1, TRAPPC14, TREM2, TRPM2, TYMP, TYROBP, UNC93B1, UPF1, USF2, VAC14, VASP, WBP2, WDR81, WDTC1, ZNF592, ZNF710, ZSWIM8

Set: Parkinsonism early onset with mental retardation
